Signature: Testicular_Duale07_29genes
Species: Homo sapiens
Database: GeneSigDB
Description: Table 4: Terminal differentiation or senescence related genes (n = 29) induced in TGCT cells following cisplatin exposure 5 genes are from Schwarze et al (2002)  3 genes are from Chang et al (2001)  6 are Testis-specific genes  2 are Germ cell development related genes  and 13 are Other differentiation or senescence related genes 
Tissue: Testicular
Study organism: Human
Platform: OPERON_HUMANv2
Source paper: PMID 17711579, Table41

Genes (26):
SOX17, PCDHB5, JAG1, IL1A, SPAG17, MYADML, SPAM1, AC013271.3, CD99L2, ASAP2, MDM2, IGFBP7, SPATA22, NKX2-8, NKX2-5, EPHX1, ARHGDIB, COL1A2, MBNL2, S1PR1, IGFBP6, NKX3-1, SOX7, ELF1, OSGIN2,
MAPK8
